Set: PMC8724844-bt-30-1-98-supple2.xlsx-Hallmark pathways-EGR3 EGR3
Species: Homo sapiens
Database: Enrichr library Rummagene transcription factors
Study: PMC8724844
Set type: gene sets mined from supplementary tables of open-access papers
Resource: https://rummagene.com/

Genes (49):
ACAA1, ACVR1B, ALDH1A3, AMBN, AQP9, ATP5F1B, ATP8B1, BMP1, BMPR1A, CDC42EP2, CDKN1B, CDKN2C, COL7A1, DCAF11, DKK4, DPP4, EXOSC2, FAM162A, FMO3, GCG, HACL1, HSD17B7, ICA1, IDH1, ITGB1,
KAT2A, NASP, NRIP1, OLR1, PIKFYVE, POLR1D, PRDM2, PSMB8, RACGAP1, RASA1, SAT1, SLC2A14, SLC2A3, SP110, SRXN1, TFPI, TMBIM6, TNNT1, TPBG, UBE2L3, UBE2L5, VEGFA, VLDLR, WDR74
